Organism: Homo sapiens
Source: CellMarker 2.0
Tissue: Undefined
Condition: normal

Marker genes (9):
- ACTA1 (actin alpha 1, skeletal muscle): experiment (PMID 31431722)
- MYH3 (myosin heavy chain 3): experiment (PMID 31431722)
- MYOG (myogenin): experiment (PMID 31431722)
- MYO18B (myosin XVIIIB): experiment (PMID 31431722)
- MYH6 (myosin heavy chain 6): experiment (PMID 34774128)
- MYOD1 (myogenic differentiation 1): experiment (PMID 31431722)
- MYH2 (myosin heavy chain 2): experiment (PMID 34774128)
- MYH1 (myosin heavy chain 1): experiment (PMID 34774128)
- MYH7 (myosin heavy chain 7): experiment (PMID 34774128)

Cell type: Myocyte, Undefined
Cell Ontology: CL:0000187
Papers: Deconstructing Stepwise Fate Conversion of Human Fibroblasts to Neurons by MicroRNAs. Nature immunology 2019 (PMID 31431722) | A single-cell atlas of chromatin accessibility in the human genome. Cell 2021 (PMID 34774128)
